Organism: Caenorhabditis elegans
Source: WormEnrichr library Phenotypes WormBase 2018
Set type: genes associated with a phenotype

Genes (10):
- fer-7
- fat-3 (Delta(6)-fatty-acid desaturase fat-3;Fatty acid desaturase domain-containing protein)
- fer-6
- eri-3 (Reverse transcriptase domain-containing protein)
- fat-2 (Delta(12) fatty acid desaturase fat-2;Fatty acid desaturase)
- fer-1 (C2 domain-containing protein;Sperm vesicle fusion protein fer-1)
- mib-1 (RING-type domain-containing protein)
- spe-9 (Sperm transmembrane protein 9)
- rme-2 (EGF-like domain-containing protein)
- spe-13

Gene list: spermatozoa retro location defective WBPhenotype:0001720
